# MEF2A

Organism: Homo sapiens
Source: miEAA, TransmiR Transcription factors precursor

microRNAs (119):
hsa-mir-1-1, hsa-mir-1-2, hsa-mir-10396a, hsa-mir-1204, hsa-mir-1205, hsa-mir-1206, hsa-mir-1207, hsa-mir-12136, hsa-mir-1231, hsa-mir-1234, hsa-mir-1260b, hsa-mir-1278, hsa-mir-1284, hsa-mir-129-1, hsa-mir-1294, hsa-mir-1302-10, hsa-mir-1343, hsa-mir-141, hsa-mir-146a, hsa-mir-148b, hsa-mir-1537, hsa-mir-1914, hsa-mir-200c, hsa-mir-2278, hsa-mir-2355,
hsa-mir-23a, hsa-mir-24-2, hsa-mir-27a, hsa-mir-3124, hsa-mir-3125, hsa-mir-3134, hsa-mir-3142, hsa-mir-3159, hsa-mir-3183, hsa-mir-3190, hsa-mir-3191, hsa-mir-320b-2, hsa-mir-3613, hsa-mir-3648-2, hsa-mir-3650, hsa-mir-3668, hsa-mir-3675, hsa-mir-3684, hsa-mir-3926-1, hsa-mir-410, hsa-mir-422a, hsa-mir-424, hsa-mir-4257, hsa-mir-4265, hsa-mir-4285,
hsa-mir-4324, hsa-mir-433, hsa-mir-4425, hsa-mir-4437, hsa-mir-4453, hsa-mir-4457, hsa-mir-4477b, hsa-mir-4485, hsa-mir-4492, hsa-mir-4493, hsa-mir-4506, hsa-mir-4507, hsa-mir-4511, hsa-mir-4513, hsa-mir-4518, hsa-mir-4537, hsa-mir-4538, hsa-mir-4539, hsa-mir-4640, hsa-mir-4645, hsa-mir-4659a, hsa-mir-4736, hsa-mir-4748, hsa-mir-4761, hsa-mir-4766,
hsa-mir-4782, hsa-mir-4802, hsa-mir-486-1, hsa-mir-492, hsa-mir-503, hsa-mir-5087, hsa-mir-5187, hsa-mir-5191, hsa-mir-5194, hsa-mir-5196, hsa-mir-548h-2, hsa-mir-548o, hsa-mir-548u, hsa-mir-5702, hsa-mir-5787, hsa-mir-584, hsa-mir-6083, hsa-mir-612, hsa-mir-619, hsa-mir-620, hsa-mir-638, hsa-mir-647, hsa-mir-6503, hsa-mir-661, hsa-mir-6719,
hsa-mir-6741, hsa-mir-6776, hsa-mir-6793, hsa-mir-6827, hsa-mir-6835, hsa-mir-6849, hsa-mir-6853, hsa-mir-6859-3, hsa-mir-6878, hsa-mir-711, hsa-mir-766, hsa-mir-7845, hsa-mir-7847, hsa-mir-7855, hsa-mir-8072, hsa-mir-8074, hsa-mir-92b, hsa-mir-937, hsa-mir-939
